QGP1 PANCREAS TenPx11
Homo sapiens, Enrichr library CCLE Proteomics 2020

Set type: proteins with high abundance in a cell line or tissue by mass spectrometry
Resource: https://portals.broadinstitute.org/ccle

Genes (543):
KIAA1549, IFT27, TMC5, LRRC75A, SRSF8, HID1, TSPAN31, CTSO, DHX32, PRADC1, RNF167, SYP, ZFYVE9, APOC1, NUCB2, CST3, DCTN2, PEMT, RNF11, SOX4, DHDDS, CNRIP1, SCG5, MPG, TCEAL1,
PPIA, MAP1LC3B2, HSBP1, NCBP3, INIP, RAB21, FAAH, CIRBP, SYNRG, EMSY, DYM, HOXA11, CHRD, P4HB, PDCL, NDUFS6, RUBCNL, YWHAQ, GABPB1, VPS37A, HAX1, UBQLN1, LMAN1, GRIP1, RIMS2,
SORCS1, PPFIA3, ATP6V1E1, NUDT9, ATP5MC2, SEMA5B, CHGA, TBC1D15, C19orf25, SCIN, TGFB3, ARMCX2, HNRNPA0, PPP3R2, SLFN13, ADAM15, MEF2D, PTPRN2, CCDC141, TOR2A, S100A6, TERF2IP, XTBD1, CGREF1, SIRT2,
RPS6KA3, INPP1, NDUFA8, GRN, SCG2, FUT1, PAM, COMMD6, DOP1B, TIMM8A, CPT2, CHPF, CCDC126, EMC10, SELENOF, SRSF10, NAIP, PTMA, RLF, SKAP2, ZNF532, NAPG, KLC2, PCBP2, CYB561A3,
KIF5C, SEC11C, TXLNA, CFDP1, TBCC, ACYP2, LLPH, OCRL, HOXB9, C12orf57, DNAJC6, WASF1, MANF, UBAP2L, TLE5, G3BP2, ZNRF2, TOMM40L, APOD, MED21, TSPYL2, MSRA, CLU, CABLES1, RTN1,
KDELR1, R3HCC1, DEF8, ARMCX3, PPM1B, PBDC1, SSR3, SLC45A4, SP4, RAP1A, ATP5PF, ATF2, METRNL, MANSC1, UBE2Q1, UROD, DPAGT1, CPLX2, MYEF2, SPIN3, JPT1, IFT43, TRAPPC6A, SRXN1, HAUS6,
CADPS2, PHPT1, FAR2, ACAP1, DCHS2, EFNB3, RPS21, HNRNPU, SPHK2, ACE, PROX1, RASSF3, CPLX1, ABCA10, RABEP2, STXBP4, SLC38A10, AFF3, PSMD14, PDE1C, SPRTN, DDC, NKX2-1, FRS2, SLC38A7,
SST, CANX, CAMK1, SS18L1, INO80B, AKR1A1, MAN2B2, HDDC3, RNASEH1, CPT1C, SMN1, ADRM1, NOL4, MFAP1, TTC39C, CCDC180, SLC2A13, CLASRP, MVB12B, TEPSIN, TRA2A, KIF1A, BLOC1S1, PCSK2, CPSF6,
BORCS8, PRKAR1B, PCDHB2, ZC3H3, FAM204A, SYT1, ANKRD35, DNAJC12, NPDC1, BORCS7, HYOU1, ABO, FBLL1, LFNG, MASP2, EXTL3, MDK, NDUFA5, GNS, ZKSCAN2, CACNA2D1, TRIM26, PDE4DIP, CCDC91, PPP3R1,
HS6ST2, SEPTIN3, GPBP1L1, SPCS2, FGGY, BCAN, NAV2, ADO, CHGB, LSM10, SRSF11, ATP6V1B1, ATP2A3, LOXL4, NDEL1, BAALC, ENPP4, RAB3A, MRPL49, PCSK1N, SNCG, PON3, MDP1, NAPB, HAGH,
ATF3, MPDU1, PSMD10, RAB3C, WDR47, NAXE, PTMS, PCYT1B, ATP5ME, MBNL3, ACOT1, CXCL6, STC2, SCG3, MCEE, HNRNPDL, MUCL3, SDF4, MACF1, LSAMP, SDC3, TMEM35A, HYI, ZFYVE19, AGFG2,
RUNDC1, NUDT2, CFAP36, ABCA3, CLSPN, IGFBP2, SCARB2, CELF4, LEMD3, HOXB6, RAB3IP, TNFRSF11B, SS18L2, GRAP2, PTS, ZBTB12, GNG4, TCEAL5, RIMOC1, NABP2, MADD, HSD17B7, DIPK1A, ERO1B, MNT,
NCALD, OPTN, HPSE, ASRGL1, CRYM, JRK, TMEM260, HNRNPL, SYT13, MT1L, LRRFIP1, CREG1, TCEAL3, TP53BP1, PUS3, H2AC21, ANKRD12, PRRC1, VPS39, CAND1, GOLGA2, GDF15, PDE4D, CNOT2, PITPNC1,
SEZ6L2, PLEKHB2, PGPEP1, PFDN4, RAB39A, FURIN, PSMB4, MMP2, IGFN1, CCDC150, SULT2A1, WAC, GTF3C6, AGO1, PLA2G12A, KAT14, NDUFV3, PKNOX1, UBQLN2, TIMP1, TEX15, UBXN4, CPD, BORCS5, GCNT2,
RAB3B, INO80E, PAQR3, STIM2, P4HTM, PRDX4, CTTNBP2NL, ZMYND8, ELAPOR1, GFM2, FIP1L1, TAF9, HLA-G, DBT, GRIPAP1, NKIRAS2, ENDOG, DLGAP1, RGPD2, PICK1, DNA2, BICRA, PPM1L, FOXA2, ROBO2,
ZC3H18, ELAPOR2, DCX, PDIA3, ZNF446, DOK1, GNB1, PPHLN1, AVL9, GOLM1, LIPT1, SCP2, MAGED1, GDI1, MIA3, PAFAH1B3, SDF2, FRA10AC1, MPC1, KCNB2, RAP1B, CSTF2T, ING1, DENND11, BORCS6,
PRRC2B, MACC1, FAM174A, PLXNA2, APC, ATP5MK, VWA5A, TAGLN3, ZC3H6, BRDT, B4GALT3, CAAP1, CRELD2, TXNDC15, NCOR1, GCHFR, DLL3, PHF21A, VPS54, CCDC186, UBE2R2, ARFGAP3, IDS, PDIA6, LGALS3BP,
ITLN2, SPRY1, GEMIN6, IRF1, MBTPS1, NLN, OTUD5, CHN2, PCSK1, NUFIP2, CACNB2, COX5B, AOAH, NOVA1, GRP, ZNF593, GAP43, RTL1, PSMD11, DAAM2, MCOLN1, TARDBP, SUCO, CRISP3, ATF6,
ATP6V1F, PYURF, NDUFV2, TSPAN8, TMEM258, AKAP9, CD93, KGD4, RAB3D, ABCA7, IL13RA2, BICRAL, HSPA5, STAMBPL1, GCNT3, GSE1, PDE6D, ATG4A, ZNF92, CP, CACFD1, FLAD1, RBM45, GORASP2, ERP44,
ERN1, CNPY4, C18orf32, DPYSL3, NDUFS8, TMEM102, BAP18, VGF, FBXW11, NLRP2, LSM12, CNPY2, ZFHX3, RNF41, APCDD1, TSPOAP1, IL17RD, NECAP1, RHBDD2, KHDRBS3, ABCA5, ORM2, PHF23, NTS, SGSM3,
RTBDN, PLXNA4, CEP295, CAND2, PCYOX1L, TBP, DNAJC10, TOLLIP, ZBTB7B, TRIM46, TCEAL4, FST, HIC2, HINT1, QSOX1, PABIR2, CEACAM5, MAP1A, WIPF2, SNX17, DCP1B, ERLEC1, ESPNL, IMMP1L, ENO2,
CPE, SLC19A2, GPATCH2, ATP5PD, PDIA4, ZNF652, FAM221A, TDRD1, AMIGO2, ACBD7, COPE, MIEN1, ONECUT2, SNCB, MYDGF, TCN1, PLXNA3, SLC67A2
